Marfan syndrome
Xenopus tropicalis, Alliance of Genome Resources disease annotations

A connective tissue disease that is characterized by tall stature, elongated extremities, mitral valve prolapse, aortic dilatation, aortic dissection, and subluxation of the lens.

Identifier: DOID:14323
Synonyms: Marfan's syndrome; Marfans syndrome; Marfan syndrome, type I; MFS; MFS1
Parent terms: is a bone development disease; is a congenital heart disease; is a syndrome; is a aortic disease; is a eye disease; is a genetic disease; is a Multiple Abnormalities
Child terms with annotated genes: Loeys-Dietz syndrome (7); syndromic X-linked intellectual disorder Lujan-Fryns-type (1)
Evidence codes: IEA electronic annotation

Associated genes (25):
- matn2 (matrilin 2): implicated via orthology, IEA based on mua-3 (Cel)
- nodal1 (nodal homolog 1): implicated via orthology, IEA based on dbl-1 (Cel)
- acvr2b (activin A receptor type 2B): implicated via orthology, IEA based on daf-4 (Cel)
- ski (SKI proto-oncogene): implicated via orthology, IEA based on SKI (Hsa)
- bmp7.2 (bone morphogenetic protein 7, gene 2): implicated via orthology, IEA based on dbl-1 (Cel)
- nodal5.4 (nodal homolog 5, gene 4): implicated via orthology, IEA based on dbl-1 (Cel)
- bmp4 (bone morphogenetic protein 4): implicated via orthology, IEA based on dbl-1 (Cel)
- LOC100491547 (matrix metalloproteinase-18): marker via orthology, IEA based on MMP12 (Hsa)
- bmp8 (bone morphogenetic protein 8 (osteogenic protein 2)): implicated via orthology, IEA based on dbl-1 (Cel)
- mmp14 (matrix metallopeptidase 14): marker via orthology, IEA based on MMP14 (Hsa)
- nodal5.5 (nodal homolog 5, gene 5): implicated via orthology, IEA based on dbl-1 (Cel)
- tgfbr2 (transforming growth factor beta receptor 2): implicated via orthology, IEA based on daf-4 (Cel); IEA based on TGFBR2 (Hsa)
- nodal5 (nodal homolog 5): implicated via orthology, IEA based on dbl-1 (Cel)
- bmp2 (bone morphogenetic protein 2): implicated via orthology, IEA based on dbl-1 (Cel)
- LOC100491214 (matrix metalloproteinase-18): marker via orthology, IEA based on MMP12 (Hsa)
- tgfbr2l (transforming growth factor, beta receptor 2 like): implicated via orthology, IEA based on daf-4 (Cel)
- timp2 (TIMP metallopeptidase inhibitor 2): marker via orthology, IEA based on TIMP2 (Hsa)
- fbn1 (fibrillin 1): implicated via orthology, IEA based on FBN1 (Hsa); IEA based on FBN1 (Hsa), Fbn1 (Mmu), fbn1 (Dre)
- mus81 (MUS81 structure-specific endonuclease subunit): implicated via orthology, IEA based on Mus81 (Mmu)
- mmp2 (matrix metallopeptidase 2): marker via orthology, IEA based on MMP2 (Hsa)
- fbn3 (fibrillin 3): implicated via orthology, IEA based on fbn3 (Dre)
- acvr2a (activin A receptor type 2A): implicated via orthology, IEA based on daf-4 (Cel)
- LOC100490072: implicated via orthology, IEA based on dbl-1 (Cel)
- bmp6 (bone morphogenetic protein 6): implicated via orthology, IEA based on dbl-1 (Cel)
- bmp7 (bone morphogenetic protein 7, gene 1): implicated via orthology, IEA based on dbl-1 (Cel)

Further genes annotated to more specific terms (7):
- med12 (mediator complex subunit 12)
- ormdl1 (ORMDL sphingolipid biosynthesis regulator 1)
- ormdl2 (ORMDL sphingolipid biosynthesis regulator 2)
- smad2 (SMAD family member 2)
- smad3 (SMAD family member 3)
- tgfb2 (transforming growth factor beta 2)
- tgfbr1 (transforming growth factor beta receptor I)
